GO term: magnesium ion homeostasis
Species: Escherichia coli K-12
Database: Gene Ontology annotations
Description: Any process involved in the maintenance of an internal steady state of magnesium ions within an organism or cell.
Identifier: GO:0010960
Parent terms: is a monoatomic cation homeostasis; is a inorganic ion homeostasis
Aspect: biological process
Evidence codes: EXP inferred from experiment; IDA direct assay

Genes annotated directly (2):
- mgtS (small protein MgtS): acts upstream of or within, EXP PMID:28512220
- pitA (metal phosphate:H(+) symporter PitA): acts upstream of or within, IDA PMID:30276893
